# positive regulation of pathway-restricted SMAD protein phosphorylation (GO:0010862)

Organism: Mus musculus
Source: miEAA, GO Annotations indirect mature

microRNAs (94):
- mmu-let-7b-5p
- mmu-miR-106a-5p
- mmu-miR-106b-5p
- mmu-miR-1192
- mmu-miR-1195
- mmu-miR-1199-5p
- mmu-miR-122-5p
- mmu-miR-124-3p
- mmu-miR-1264-3p
- mmu-miR-1264-5p
- mmu-miR-129-5p
- mmu-miR-130b-3p
- mmu-miR-133a-3p
- mmu-miR-133b-3p
- mmu-miR-136-5p
- mmu-miR-140-5p
- mmu-miR-141-3p
- mmu-miR-145a-5p
- mmu-miR-146a-5p
- mmu-miR-146b-5p
- mmu-miR-149-5p
- mmu-miR-155-5p
- mmu-miR-15a-5p
- mmu-miR-17-5p
- mmu-miR-181a-5p
- mmu-miR-181b-5p
- mmu-miR-1897-5p
- mmu-miR-190a-5p
- mmu-miR-196a-5p
- mmu-miR-196b-5p
- mmu-miR-199a-5p
- mmu-miR-19b-3p
- mmu-miR-1b-5p
- mmu-miR-200a-3p
- mmu-miR-20a-5p
- mmu-miR-210-3p
- mmu-miR-2136
- mmu-miR-23a-3p
- mmu-miR-23b-3p
- mmu-miR-24-3p
- mmu-miR-26a-5p
- mmu-miR-27a-3p
- mmu-miR-27b-3p
- mmu-miR-297a-5p
- mmu-miR-29b-2-5p
- mmu-miR-29b-3p
- mmu-miR-301b-3p
- mmu-miR-3072-3p
- mmu-miR-3089-5p
- mmu-miR-30a-5p
- mmu-miR-30e-5p
- mmu-miR-31-5p
- mmu-miR-324-3p
- mmu-miR-329-3p
- mmu-miR-335-3p
- mmu-miR-340-5p
- mmu-miR-342-3p
- mmu-miR-362-3p
- mmu-miR-362-5p
- mmu-miR-370-3p
- mmu-miR-377-3p
- mmu-miR-378b
- mmu-miR-3965
- mmu-miR-425-5p
- mmu-miR-466b-3p
- mmu-miR-466c-3p
- mmu-miR-466d-5p
- mmu-miR-466f-3p
- mmu-miR-466i-3p
- mmu-miR-466i-5p
- mmu-miR-466k
- mmu-miR-466l-5p
- mmu-miR-466m-3p
- mmu-miR-466n-3p
- mmu-miR-466o-3p
- mmu-miR-466p-3p
- mmu-miR-467f
- mmu-miR-495-3p
- mmu-miR-501-5p
- mmu-miR-503-5p
- mmu-miR-5098
- mmu-miR-5135
- mmu-miR-541-5p
- mmu-miR-546
- mmu-miR-665-3p
- mmu-miR-669m-3p
- mmu-miR-687
- mmu-miR-698-3p
- mmu-miR-758-3p
- mmu-miR-7b-5p
- mmu-miR-804
- mmu-miR-9-5p
- mmu-miR-93-5p
- mmu-miR-98-5p
